# TIE1 human kinase ARCHS4 coexpression

Organism: Homo sapiens
Source: Enrichr library ARCHS4 Kinases Coexp
Set type: genes whose expression correlates most with the named gene across public RNA-seq samples
Resource: http://amp.pharm.mssm.edu/archs4

Genes (299):
ABI3BP, ABL2, AC005189.6, AC093724.2, AC255361.1, ACVRL1, ADAM15, ADAMTS7, ADCY4, ADGRA2, ADGRF5, ADGRL4, AFAP1L1, AL513122.2, ANGPT2, ANKRD1, APLN, APLP2, APP, ARAP3, ARHGAP29, ARHGAP31, ARHGEF15, ARHGEF17, ARHGEF28,
ARRB1, ASLP1, ATF7, BACE2, BCAR1, BCL6B, BCR, BGN, BMP6, BMPR2, BMX, BOK, BTNL9, C1QTNF5, C2CD4B, CALCRL, CASKIN2, CAV1, CAV2, CAVIN1, CCDC179, CCM2L, CCN2, CD300LG, CD34,
CD93, CDK17, CHST1, CLDN5, CLEC14A, CLEC1A, COL15A1, COL18A1, COL4A1, COL4A2, COQ10A, CPNE2, CRIM1, CRIP2, DCHS1, DEPP1, DIPK1B, DIPK2B, DLC1, DLL4, DOCK4, DOCK6, DOCK9, DYSF, ECE1,
ECSCR, EDN1, EFEMP1, EFNB2, EGFL7, EHD2, EHD4, ELK3, EMCN, ENG, EOGT, EPAS1, EPHB4, ERG, ESAM, ESM1, EXOC3L1, EXOC6, F2R, FAM124B, FAM43A, FAT4, FBLIM1, FBXL8, FGD5,
FGF16, FKBP1A, FLI1, FLNB, FLT1, FLT4, FMNL3, FOXC2, FRMD4B, FSCN1, FZD4, GALNT1, GARRE1, GASK1B, GDPD5, GIMAP6, GIMAP8, GIPC3, GJA4, GJA5, GLCE, GNAI2, GNG11, GPIHBP1, GPR4,
GSTM5, HDAC7, HECW2, HHEX, HHIP, HSPA12B, HSPG2, HTR1B, HTRA3, HYAL2, ICAM2, IGFBP7, IL6ST, ITGA5, ITGA9, JAG2, JAM3, JCAD, KANK3, KCTD12, KDR, KIAA1671, LAMA4, LAMB1, LAMB2,
LAMC1, LDB2, LIMS4, LIPE, LMO2, LRRC32, LTBP2, LYVE1, MAP3K11, MAPK11, MAST4, MCAM, MCTP1, MECOM, MEDAG, MLXIP, MMP14, MMP28, MMRN1, MMRN2, MSN, MTUS1, MYCT1, MYH9, N4BP3,
NHERF2, NID1, NOD1, NOS3, NOTCH1, NOTCH4, NOX4, NPR1, NRP1, NRP2, NTN4, PALD1, PALM2AKAP2, PALMD, PCDH1, PCDH12, PCNPP5, PDGFB, PEAR1, PECAM1, PGDP1, PGF, PHETA2, PIEZO1, PKIG,
PLEKHG1, PLEKHG5, PLIN1, PLIN4, PLSCR4, PLVAP, PLXNA2, PLXND1, PPFIBP1, PPM1F, PRCP, PREX2, PROCR, PTPRB, PTPRM, PXDN, RAB2B, RALB, RAMP2, RAMP3, RAPGEF3, RASGRP3, RASIP1, RBMS2, RELL1,
RGS3, RHOB, RHOJ, RIPOR1, ROBO4, RP11-236F9.2, RP11-252A24.2, RP11-369G6.2, RP11-56M3.1, RP4-603I14.3, RPS6KA2, S1PR1, SASH1, SCARF1, SEC14L1, SELE, SELENON, SEMA3F, SEMA3G, SEMA6B, SERPINE1, SH2B3, SH3TC1, SHANK3, SHE,
SHROOM4, SMTN, SNRK, SOX17, SOX18, SOX7, SPNS2, SPTBN1, SPTBN5, SRPX, STARD8, STING1, SYNPO, SYTL4, TACC1, TAMALIN, TANC1, TAOK2, TEK, TGFBR2, TGM2, THBD, THBS1, THSD1, TINAGL1,
TIPE3, TM4SF18, TMEM255B, TNFRSF10D, TNS1, TNS2, TRARG1, TRAV39, TSNAXIP1, TSPAN18, TSPAN9, TUBB6, TXNDC5, UBE2FP1, UNC5B, VASH1, VWF, VWFP1, WWTR1, YJU2B, ZNF366, ZNF521, ZNF527, ZNRF2P2
